carnosinemia pathway
Rattus norvegicus, Rat Genome Database Pathway Ontology annotations

An inherited condition resulting from alterations in carnosine metabolism due to defects in the enzyme carnosinase and manifested in neurological disorders.

Identifier: PW:0002565
Synonyms: aminoacyl-histidine dipeptidase deficiency pathway; carnosinase deficiency pathway; carnosinemia disease pathway
Parent terms: is a inborn error of amino acid metabolism pathway; is a inborn error of brain metabolic pathway
Evidence codes: ISO sequence orthology

Genes annotated directly: ISO from SMPDB (9):
- Upb1 (beta-ureidopropionase 1)
- Aoc3 (amine oxidase, copper containing 3)
- Dpys (dihydropyrimidinase)
- Cndp1 (carnosine dipeptidase 1)
- Aldh2 (aldehyde dehydrogenase 2 family member)
- Gad1 (glutamate decarboxylase 1)
- Aldh6a1 (aldehyde dehydrogenase 6 family, member A1)
- Abat (4-aminobutyrate aminotransferase)
- Dpyd (dihydropyrimidine dehydrogenase)
